microRNA set: ANKRD11
Species: Homo sapiens
Database: miEAA, NPInter mature

microRNAs (12):
- hsa-miR-149-3p
- hsa-miR-186-3p
- hsa-miR-193b-3p
- hsa-miR-212-5p
- hsa-miR-22-3p
- hsa-miR-339-5p
- hsa-miR-370-3p
- hsa-miR-491-3p
- hsa-miR-615-3p
- hsa-miR-6893-3p
- hsa-miR-874-3p
- hsa-miR-9-5p
